Phenotype: Periventricular leukomalacia
Species: Homo sapiens
Database: Human Phenotype Ontology gene annotations
Description: Periventricular leukomalacia is characterized by diffuse injury of deep cerebral white matter, accompanied in its most severe form by focal necrosis. The neuropathologic hallmarks of PVL are microglial activation and focal and diffuse periventricular depletion of premyelinating oligodendroglia.
Identifier: HP:0006970
Synonyms: PVL
Parent terms: is a Abnormal periventricular white matter morphology

Genes with this phenotype in their diseases (61):
- NRCAM (neuronal cell adhesion molecule): neurodevelopmental disorder with neuromuscular and skeletal abnormalities (OMIM:619833, 2/9)
- DLL4 (delta like canonical Notch ligand 4): Adams-Oliver syndrome (ORPHA:974, occasional)
- ERCC2 (ERCC excision repair 2, TFIIH core complex helicase subunit): Trichothiodystrophy (ORPHA:33364, occasional)
- EDEM3 (ER degradation enhancing alpha-mannosidase like protein 3): congenital disorder of glycosylation, type 2v (OMIM:619493, 1/12)
- PPFIBP1 (PPFIB scaffold protein 1): neurodevelopmental disorder with seizures, microcephaly, and brain abnormalities (OMIM:620024, 3/3)
- ARHGAP31 (Rho GTPase activating protein 31): Adams-Oliver syndrome 1 (OMIM:100300); Adams-Oliver syndrome (ORPHA:974, occasional)
- TARS1 (threonyl-tRNA synthetase 1): Trichothiodystrophy (ORPHA:33364, occasional)
- PUF60 (poly(U) binding splicing factor 60): Intellectual disability-cardiac anomalies-short stature-joint laxity syndrome (ORPHA:508498, occasional)
- SON (SON DNA and RNA binding protein): ZTTK syndrome (OMIM:617140, 1/7); ZTTK syndrome (ORPHA:500150, occasional)
- TBCK (TBC1 domain containing kinase): hypotonia, infantile, with psychomotor retardation and characteristic facies 3 (OMIM:616900, 2/15)
- ASL (argininosuccinate lyase): Argininosuccinic aciduria (ORPHA:23, occasional)
- EOGT (EGF domain specific O-linked N-acetylglucosamine transferase): Adams-Oliver syndrome (ORPHA:974, occasional)
- PDHB (pyruvate dehydrogenase E1 subunit beta): Pyruvate dehydrogenase E1-beta deficiency (ORPHA:255138, occasional)
- NRROS (negative regulator of reactive oxygen species): seizures, early-onset, with neurodegeneration and brain calcifications (OMIM:618875)
- FAM177A1 (family with sequence similarity 177 member A1): neurodevelopmental disorder with white matter abnormalities and gait disturbance (OMIM:621152, 1/5)
- LONP1 (lon peptidase 1, mitochondrial): Pyruvate dehydrogenase E1-alpha deficiency (ORPHA:79243, occasional)
- DOCK6 (dedicator of cytokinesis 6): Adams-Oliver syndrome (ORPHA:974, occasional)
- KDM5A (lysine demethylase 5A): El Hayek-Chahrour neurodevelopmental disorder (OMIM:620820, 1/5)
- ESAM (endothelial cell adhesion molecule): neurodevelopmental disorder with intracranial hemorrhage, seizures, and spasticity (OMIM:620371, 3/3)
- CARS1 (cysteinyl-tRNA synthetase 1): Trichothiodystrophy (ORPHA:33364, occasional)
- RNU4-2 (RNA, U4 small nuclear 2): neurodevelopmental disorder with hypotonia, brain anomalies, distinctive facies, and absent language (OMIM:620851, 1/45)
- SPOUT1 (SPOUT domain containing methyltransferase 1): neurodevelopmental disorder with poor growth, seizures, and brain abnormalities (OMIM:621154, 2/2)
- GTF2E2 (general transcription factor IIE subunit 2): Trichothiodystrophy (ORPHA:33364, occasional)
- ATXN7L3 (ataxin 7 like 3): Harel-Tora neurodevelopmental syndrome (OMIM:621377, 2/7)
- PC (pyruvate carboxylase): pyruvate carboxylase deficiency disease (OMIM:266150)
- AFG2B (AAA ATPase AFG2B): neurodevelopmental disorder with hearing loss and spasticity (OMIM:619616)
- ERCC3 (ERCC excision repair 3, TFIIH core complex helicase subunit): Trichothiodystrophy (ORPHA:33364, occasional)
- IKBKG (inhibitor of nuclear factor kappa B kinase regulatory subunit gamma): Incontinentia pigmenti (ORPHA:464, occasional)
- RNF113A (ring finger protein 113A): Trichothiodystrophy (ORPHA:33364, occasional)
- TPRKB (TP53RK binding protein): Galloway-Mowat syndrome 5 (OMIM:617731, 1/2)
- USP7 (ubiquitin specific peptidase 7): Hao-Fountain syndrome due to 16p13.2 microdeletion (ORPHA:500055, occasional)
- MPLKIP (M-phase specific PLK1 interacting protein): Trichothiodystrophy (ORPHA:33364, occasional)
- UNC13A (unc-13 homolog A): neurodevelopmental disorder with speech delay, movement abnormalities, and seizures (OMIM:621456, 1/10)
- MORC2 (MORC family CW-type zinc finger 2): Autosomal dominant Charcot-Marie-Tooth disease type 2Z (ORPHA:466768, occasional)
- RBPJ (recombination signal binding protein for immunoglobulin kappa J region): Adams-Oliver syndrome (ORPHA:974, occasional)
- TRMT1 (tRNA methyltransferase 1): intellectual developmental disorder, autosomal recessive 68 (OMIM:618302, 1/4)
- MPV17 (mitochondrial inner membrane protein MPV17): mitochondrial DNA depletion syndrome 6 (hepatocerebral type) (OMIM:256810, 3/11)
- AARS1 (alanyl-tRNA synthetase 1): Trichothiodystrophy (ORPHA:33364, occasional)
- HK1 (hexokinase 1): neurodevelopmental disorder with visual defects and brain anomalies (OMIM:618547, 1/7)
- FCSK (fucose kinase): congenital disorder of glycosylation with defective fucosylation 2 (OMIM:618324, 1/2)
- CDK13 (cyclin dependent kinase 13): congenital heart defects, dysmorphic facial features, and intellectual developmental disorder (OMIM:617360, 1/7)
- PDHA1 (pyruvate dehydrogenase E1 subunit alpha 1): Pyruvate dehydrogenase E1-alpha deficiency (ORPHA:79243, occasional)
- RNU5B-1 (RNA, U5B small nuclear 1): neurodevelopmental disorder with seizures and joint laxity (OMIM:621302, 1/1)
- CNTNAP2 (contactin associated protein 2): CNTNAP2-related developmental and epileptic encephalopathy (ORPHA:163681, occasional); cortical dysplasia-focal epilepsy syndrome (OMIM:610042, 1/15)
- AARS2 (alanyl-tRNA synthetase 2, mitochondrial): leukoencephalopathy, progressive, with ovarian failure (OMIM:615889, 6/6)
- CTCF (CCCTC-binding factor): CTCF-related neurodevelopmental disorder (OMIM:615502, 1/46)
- AHDC1 (AT-hook DNA binding motif containing 1): AHDC1-related intellectual disability - obstructive sleep apnea - mild dysmorphism syndrome (OMIM:615829, 1/7)
- BRF1 (BRF1 general transcription factor IIIB subunit): Cerebellar-facial-dental syndrome (ORPHA:444072, occasional)
- NDUFC2 (NADH:ubiquinone oxidoreductase subunit C2): mitochondrial complex I deficiency, nuclear type 36 (OMIM:619170, 2/3)
- CLCN4 (Cl-/H+ antiporter 4): CLCN4-related X-linked intellectual disability syndrome (ORPHA:485350, occasional)
- ARID2 (AT-rich interaction domain 2): Coffin-Siris syndrome 6 (OMIM:617808, 1/2)
- PRR12 (proline rich 12): neuroocular syndrome 1 (OMIM:619539, 1/5)
- GTF2H5 (general transcription factor IIH subunit 5): Trichothiodystrophy (ORPHA:33364, occasional)
- AMPD2 (adenosine monophosphate deaminase 2): pontocerebellar hypoplasia type 9 (OMIM:615809, 1/8)
- DDHD2 (DDHD domain containing 2): Autosomal recessive spastic paraplegia type 54 (ORPHA:320380, occasional)
- NOTCH1 (notch receptor 1): Adams-Oliver syndrome (ORPHA:974, occasional)
- OPA1 (OPA1 mitochondrial dynamin like GTPase): Behr syndrome (OMIM:210000, 1/5)
- ZFX (zinc finger protein X-linked): intellectual developmental disorder, X-linked, syndromic 37 (OMIM:301118, 1/13)
- TET3 (tet methylcytosine dioxygenase 3): Beck-Fahrner syndrome (OMIM:618798, 1/8)
- DBR1 (debranching RNA lariats 1): Trichothiodystrophy (ORPHA:33364, occasional)
- MED16 (mediator complex subunit 16): Guillouet-Gordon syndrome (OMIM:621220, 1/20)

Genes in whose patients this phenotype was looked for and not seen (1):
- OTX2 (orthodenticle homeobox 2): syndromic microphthalmia type 5 (OMIM:610125, 0/2)
